corticotrophin-releasing factor receptor activity
Danio rerio, Gene Ontology annotations

Combining with the corticotrophin-releasing factor family of ligands, including the urocortins, to initiate a change in cell activity.

Identifier: GO:0015056
Parent terms: is a G protein-coupled receptor activity
Aspect: molecular function
Evidence codes: IBA biological aspect of ancestor

Genes annotated directly (2):
- crhr1 (corticotropin releasing hormone receptor 1): enables, IBA
- crhr2 (corticotropin releasing hormone receptor 2): enables, IBA
